Organism: Homo sapiens
Source: miEAA, miRTarBase mature

microRNAs (15):
hsa-miR-6870-5p, hsa-miR-139-3p, hsa-miR-548aj-5p, hsa-miR-6846-3p, hsa-miR-5698, hsa-miR-6794-5p, hsa-miR-4716-3p, hsa-miR-548x-5p, hsa-miR-7111-5p, hsa-miR-4484, hsa-miR-4723-5p, hsa-miR-548g-5p, hsa-miR-1292-3p, hsa-miR-548f-5p, hsa-miR-3175

microRNA set: LRRC45
